# GOBP_PLASMA_MEMBRANE_TUBULATION

Organism: Mus musculus
Source: MSigDB 2026.2.Mm, GO biological process

plasma membrane tubulation

Members (22):
- Atp10a (ATPase, class V, type 10A)
- Sh3glb1 (SH3-domain GRB2-like B1 (endophilin))
- Pacsin3 (protein kinase C and casein kinase substrate in neurons 3)
- Snx18 (sorting nexin 18)
- Ehd2 (EH-domain containing 2)
- Sh3gl2 (SH3-domain GRB2-like 2)
- Pacsin1 (protein kinase C and casein kinase substrate in neurons 1)
- Asap1 (ArfGAP with SH3 domain, ankyrin repeat and PH domain1)
- Dnm2 (dynamin 2)
- Fnbp1 (formin binding protein 1)
- Cavin2 (caveolae associated 2)
- Whamm (WAS protein homolog associated with actin, golgi membranes and microtubules)
- Trip10 (thyroid hormone receptor interactor 10)
- Pacsin2 (protein kinase C and casein kinase substrate in neurons 2)
- Bin2 (bridging integrator 2)
- Bin3 (bridging integrator 3)
- Wasl (WASP like actin nucleation promoting factor)
- Micall1 (microtubule associated monooxygenase, calponin and LIM domain containing -like 1)
- Fnbp1l (formin binding protein 1-like)
- Sgip1 (SH3-domain GRB2-like (endophilin) interacting protein 1)
- Snx33 (sorting nexin 33)
- Snx9 (sorting nexin 9)

Exact source: GO:0097320
